Organism: Homo sapiens
Source: GTRD 20.06 (part 1 of 6)
Method: at least one ChIP-seq meta-cluster of the factor in the promoter, -1000 to +100 bp from the transcription start site

Bound genes (15190):
ENSG00000283367 TRAC BRINP3-DT AP005202.2 LOC105375826 ENSG00000227179 AC018692.3 SLC38A1 ENSG00000232465 B4GALT4 KCNAB1 AC092070.3 GTF2IP11 ZRANB2 HS3ST4 NAPGP1 ENSG00000215486 COLGALT1 ENSG00000271028 ENSG00000233797 NDUFB9 AC091163.1 NRAD1 JAKMIP2 RNASE4
RNU6-656P AP002518.2 FBXO31 TET3 ENSG00000267775 ENSG00000271138 LOC124900247 ENSG00000248840 SF3B1 DDX11L5 AC084706.1 NCR3LG1 JAG2 ENSG00000225475 ENSG00000267389 LOC110467522 FBN3 AL049651.2 PSTK AL590440.1 WDPCP RNU4-77P ENSG00000259236 PTPN11 UNC119
ENSG00000255054 ZBTB46 BHLHE40-AS1 ENSG00000253536 QARS1 KLHL3 ENSG00000271608 AL135924.2 DSCAM-IT1 NCAPH2 ENSG00000255074 AC008877.1 MCM2 AGGF1 AL358334.1 RGS1 ENSG00000273484 IL6ST UBLCP1 U95743.1 CRY2 FAM111A ENSG00000271625 OR51K1P PADI6
SYNPO2L YBX1P7 ENSG00000243347 N4BP1 GRM7 DSCR10 AC090246.1 ENSG00000254134 ENSG00000283142 ENSG00000131152 AC080078.1 MIA3 DYNC2H1 AOC3 DARS1-AS1 MARCOL LINC01391 INTS6-AS1 MMEL1-AS1 NDNF TRMT9B DCBLD2 RPS3AP30 LINC01876 WASHC3
MTG2 SORBS2 MRPS18C COX6CP13 RPS2P21 ENSG00000257514 VAV1 HECW2 CCDC68 AL157359.1 ST13 ENSG00000232296 SLC22A31 OXCT1 RORC ENSG00000225739 LINC01755 PLEKHG5 PCDH10-DT ENSG00000234645 ENSG00000186152 ITGA9 CROT SH3KBP1 ARMC3
TAF5L CPA1 ENSG00000256424 IGLV8-61 PGAP4 ENSG00000267324 ENSG00000236474 RNY1P12 CBLN2 U47924.2 AEN GOLGA6L9 ENSG00000254949 ALG12 RNU6-573P ENSG00000237586 SPTLC2 PRKCZ LRRC37A KRT80 RPS8P1 AL445228.1 OR2W1-AS1 LOC100132669 RAD54L2
BTN3A3 CACNA1S TENT4B LOC100419784 ENSG00000234683 ENSG00000230617 GABRA5 TMC4 CELF1 MINDY4 ENSG00000214869 AC079384.1 5S_rRNA DNHD1 KCNJ15 CFD CBX5 RGS17 TRPV6 BCAR1P1 RXRA THOC5 ENSG00000227497 MYLK RNU6-73P
AC107926.1 ENSG00000224447 ENSG00000251032 ENSG00000258744 ENSG00000274381 ENSG00000257730 ENSG00000235663 ASCL4 SPATC1L HOXC13-AS ENSG00000229723 MTCYBP13 ENSG00000217089 RUFY2 P3R3URF RAB38 MERTK ENSG00000257611 LIMK1 ENSG00000230618 AC087894.2 AC136628.4 OSTCP1 ENSG00000223589 AP002807.1
SIGLEC12 ENSG00000233008 CADPS ENSG00000277311 ENSG00000257129 SNX10 IGLV5-45 GNG12 RN7SL394P GNPTAB IL10RB SLCO5A1-AS1 CFAP44-AS1 MIR3185 ENSG00000250980 XYLT1 ENSG00000226783 SNX32 ENSG00000266050 P2RX5 PDCD2 LINC01486 ENSG00000254070 PHF20L1 DEPDC1-AS2
ADGRF5P1 DPPA4 ENSG00000272389 ENSG00000235819 ENSG00000279163 MX1 AL137798.1 FANCM MTCO1P48 LINC01091 SNRK AL353811.1 LOC101929536 AC009656.1 ENSG00000233951 ABCC9 ENSG00000230879 ENSG00000227765 DNAH3 AL356740.3 FXYD4 DTNA ZNF875 RNU6-157P OR2W6P
ENSG00000279509 SETP11 ENSG00000237158 PLBD1 ENSG00000231340 PHF21A ACSL5 ALDH7A1P1 AC093599.1 FRMPD1 NFATC1 ENSG00000275307 VPS8 SERPINB5 COX6CP18 OR51Q1 NANOGNBP2 AC007349.1 HSP90AA1 MCM4 NUP107 ENSG00000279772 PCDHGA7 RNF148 PRR25
CYP2C18 FAM53B-AS1 LIMS1 SNHG26 RN7SL242P SUGP2 ID2-AS1 ST3GAL3 MIR6793 TGFB2 KLKP1 CEBPZOS TMEM269 LINC02395 SLC37A1 ENSG00000236790 ITPK1 MAPK8IP3 AC090679.2 EIF3B LOC105375781 C1orf141 REV1 LINC01359 C1QTNF4
ENSG00000206168 ENSG00000279439 VPS51P10 NME1 LOXHD1 ENSG00000235148 CROCCP2 RARS2 SCAF11 ENSG00000230021 TMCO2 RN7SKP216 MIR184 TBL1X MIR3178 CENPA GANAB HP1BP3 COX15 FGF12-AS3 ZNFX1 AL391261.2 ADGRF1 ENSG00000231503 ZNF24
RBPJL JAKMIP1 OR6M2P SFT2D1 ENSG00000270614 SF3A1 RNU6-262P LINC01928 ENSG00000253785 CEP112 MYO1H RBBP4P2 SPTBN1 ENSG00000257865 HOXA10-AS MIR6877 SAMD14 TRBV10-1 ENSG00000270618 ACHE LOC105371335 AL390728.6 GNL3LP1 BHLHE41 ENSG00000250562
FTLP13 HMBS TNFSF14 CNRIP1 POLR2B ENSG00000264145 MYBPH RNU6-746P SVOP SCN1A SLIT2 DMRTA1 RPS6P19 FANCD2P2 ENSG00000214455 AC022182.2 SENP1 KIF21A PHLPP2 GABRA6 AC130456.4 SRRT RNU6-1026P TTC24 RNA5SP489
LOC100288097 LOC107985049 POU6F2 AC024257.5 ENSG00000271335 DPAGT1 ENSG00000264216 FAM13C ENSG00000241993 KPLCE MTND3P24 ENSG00000270739 LINC01699 CDH20 SPSB1 SNORD12 NPHP4 ENSG00000236229 OR10A3 RNF112 LINC02367 DPP3 PIGF USP3 AHI1
AC093591.2 ENSG00000181511 IQCF4P ENSG00000222386 RLN2 AC114501.3 RNU6-1232P OPRK1 AURKC ADA2 RNU1-76P BACE2 RIDAP2 ENSG00000269504 PRR20C ENSG00000235848 RNU6-897P KRT8P19 EPB41L5 SNORD116-21 TP53INP1 AC066613.1 AC026688.2 LRMDA PCDHA2
ENSG00000271099 ENSG00000253879 RNU6-1328P PDCL AC004908.2 AC087222.1 SPINK1 KAZN CEACAM22P TMEM132D-AS2 RPL21P112 MIR4433B ABRA C1orf53 ENSG00000275956 ITPR1-DT GTF2E2 LOC105369306 TGFBI ACCS ABCD2 RELCH POU2F1 CCER1 RNU6-983P
IZUMO2 ENSG00000232354 FTCDNL1 HELB SLCO1C1 MBD5 AC106820.3 PPP1R2C MYCT1 ENSG00000230037 SLC35B3 NLN AC134978.1 PYM1 FRZB ACTN3 FAM114A1 RBM6 B3GAT2 ENSG00000236636 ENSG00000251666 TIAM2 ENPP7P4 LOC100133102 UQCRHP4
RAB10 ENSG00000226789 NEK10 PPIAP49 MS4A4A PTPN7 NUP93 AC233266.2 CAPN13 ENSG00000278945 RN7SKP117 SNORA51 ENSG00000258582 ENSG00000277357 RPS17P10 RNU4-50P ENSG00000234085 ENSG00000250417 CNBD2 MIR1237 CABLES1 MSH5-SAPCD1 SSH3 ENSG00000250979 AP1M1
MXRA5Y LTBP1 EPB41L2 NKX2-4 TRAM1L1 CAPG OR7E100P GCSAM SNORD93 SETSIP SNORD115-4 EGFL6 CLIP3 TPP1 ENSG00000258367 LINC03070 LOC124900265 MNT NDUFB2P1 ENSG00000250666 ZNF382 ENSG00000213133 CNN3 ENSG00000225094 IGLV2-33
LINC00970 ERBB3 ENSG00000227203 ENSG00000240048 NXPH1 PTBP2 IGLV3-22 FAM178B LSM2P1 ANKRD33BP1 CRHR2 ENSG00000265735 C21orf58 AL161645.1 ENSG00000224357 GAPLINC BTG4 AL139327.2 HSD17B4 ENSG00000277757 PDCD6IP CYLD CC2D2B RN7SL498P SPAG6
ENSG00000217447 UGT2B4 RNU6-274P M6PR LACRT LOC105370997 LARP7P1 ZEB2 HPS3 KLK1 ENSG00000233846 ENSG00000280121 LOC107985579 ENSG00000258685 MAP4K5 SYNPO2L-AS1 ENSG00000258981 RNU6-1329P RNU6-1094P PRDM2 LVRN LOC102724877 ENSG00000275675 OR5L2 ITGB6
OR2L3 AC084757.2 RPS15A SNORD15A ZNG1E LOC105377329 ENSG00000267220 AL161729.3 MED30 ENSG00000250340 ODAD2 ENSG00000258917 ENSG00000226220 CPNE3 RPL7P22 AC104119.1 CDC14B AC145543.1 HEPHL1 WDR77 ENSG00000180389 ENSG00000255163 CSPG4 ANKRD10 LPAR3
SNRNP25 PPP1R16B TBL1XR1 AC079610.2 D21S2088E SNORA57 ENSG00000213976 ZNF501 ENSG00000215734 BCRP9 HIGD2AP1 THYN1 ENSG00000214823 GSPT1 ENSG00000230465 LOC124902727 ENSG00000266312 PDGFRB ENSG00000225770 LSG1 AC006017.1 ENSG00000268295 NKIRAS1 RTN1 KLHL32
LINC00658 AP000553.2 TEX10 PDE4B SNRPN DNM1L RYR3-DT PHF12 PHKG1P3 ENSG00000242736 ARL2 ZNG1A WDR7-OT1 RNU6-178P ALAS1 MYO1D NUPR2 ABCG4 ENSG00000230997 RNU6-951P ENSG00000269458 RPS13P3 GAS2L1P2 BUD23 IGHV1-14
ENSG00000283577 RNA5SP64 ENSG00000232958 SNX18P27 SLC5A5 RPL31P62 ENSG00000231514 GCA MTCO3P4 DCTN1 MIR548D1 ENSG00000265293 SGK2 DHX40 GRIN2A PDIA4 PHB1P4 EOMES AMBP MAPKBP1 YARS1 KIAA1217 SLC4A1 GALNT17 AIRE
KCTD16 CREBRF AL137804.1 PCP4L1 ENSG00000259144 ENSG00000237439 TRIB1 HRCT1 RNU6-399P GOSR1 TASOR2 MT-ND1 PPP2R3B SMG7-AS1 FRA10AC1 PRP4K ACSM6 MIR4432 ENSG00000267395 RNU6-208P RN7SL792P RPL37P19 VEPH1 ENSG00000198738 AC010907.2
DMRTC2 ACE MIR3943 HS2ST1 AC007795.1 LINC02997 MIR5702 MIR9-3HG CUL9 PPIAP86 INTS12 ENSG00000236617 RNU6-6P MAP2K6 CBLIF MIR203B ENSG00000281332 PRSS22 ABCC3 AC073641.1 AC010395.1 MIR548AV LRP5L ENSG00000237451 ENSG00000280240
MIR6885 RNU6-387P AC012668.2 OR8H3 OXGR1 ENSG00000219253 IGHV3-64D AGPAT3 SULF1 RFK CDC42BPA TRBV6-1 SELENBP1 STARD10 AC136475.7 HECW1 SIM2 NRIP3-DT ELP3 RNU6-620P ENSG00000242411 AC079298.1 ENSG00000254976 PSMD4 KRT18P64
DBX2 ENSG00000176857 ENSG00000264057 TBCCD1 ENSG00000255093 RPS15AP40 ENSG00000225870 PDCD4 AC092447.8 ENSG00000259848 LINC00907 ENSG00000258036 KIF17 ATP5MGP3 ENSG00000273812 AC104072.1 RUFY3 ENSG00000283576 LRCH3 AC110767.1 AL121985.1 ENSG00000185960 ENSG00000249849 LOC124902013 USP44
OR6K1P NANOG ENSG00000261608 ENSG00000255669 MAP4K3-DT MIR3135B PTRHD1 BIN2 ENSG00000223890 ENSG00000177822 AL023803.3 PEX5 LOC100418959 AC119677.1 AKT1S1 LOC100128674 RNA5SP49 SPEF2 SCRN3 ENSG00000255909 CTSB CORIN ENSG00000262408 ENSG00000257681 H4C16
MIR8071-1 GLRA3 ENPP2 ENSG00000252850 RNU6-246P EIF6 TMEM39A GVQW3 PTPN2 APCDD1L ENSG00000219986 LINC01992 SRP72P1 ENSG00000250071 ENSG00000258599 SDF4 TPP2 DICER1 AC012317.1 MPEG1 TEX30 RPS3AP52 QRSL1P3 TCL1A ENSG00000279686
CACNA1E NLRP11 SELENOTP2 ZNF559 LOC100129135 LRAT ENSG00000241146 AC012368.2 JAK1 GK2 FAT2 AC004943.1 AC087241.4 MIR1286 LOC124905258 ENSG00000224465 BCS1L ULK4 KYNU ESYT3 RLIG1P1 F5 SNORD11B SETD4 MS4A8
MAST2 MTATP6P13 FCHO1 SLC25A17 RPS29P4 KCNAB2 ARPP21-AS1 ENSG00000229182 ENSG00000227543 ZNF862 ENSG00000234680 WDR36 HACL1 SNX14 GRAMD1A COL23A1 CCNB1 ENSG00000248426 SMARCC2 PODXL2 ENSG00000250938 ENSG00000229237 SPOCK3 AL391422.2 OR2T6
BPIFA1 M1AP RFPL3 STAT5A SAP25 ENSG00000213761 ENSG00000225205 KCNC2 ENSG00000237682 PIWIL4 ENSG00000260357 HACD2 RPL21P90 SNORD115-14 EEF1DP6 ODR4 TM9SF2 LINC01613 USP53 IFTAP TGFBR1 RETREG3 RNVU1-1 ERC2 ERVK3-1
KCNQ1-AS1 C18orf54 CIBAR1-DT ENSG00000224040 ENSG00000115239 TASOR ENSG00000238246 AKT2 IRAG1 ENSG00000276067 LOC101929473 LOC100129616 IGHV3-53 PEX1 OR52N4 MIR216A GPA33 CERK KRT18P68 LINC01611 L1CAM PRSS36 AL021026.1 RPUSD4 IRF8
ENSG00000231222 ENSG00000240471 ALG3 ENSG00000249887 LOC124906194 ETFBKMT PPP6R2 BCL11A SPC25 MTRNR2L9 HLA-DMB SMARCA4 RPL21P74 CTBP2 EIPR1 ENSG00000249774 PPFIA1 TFAP2E-AS1 LOC100533667 RPL30P1 CDKAL1 KMT2C ANKRD44-AS1 TMEM239 PACS2
ENSG00000260778 RASGRP1 GALNT4 PLPPR5 ENSG00000279021 CTRB2 IGLV2-23 PSMD1 ANO6 ENSG00000233020 AC022469.2 AC009145.2 TSLIG2 LOC100420800 TRAV22 RNA5SP139 AC005034.5 ATP1B3 PLXNA4-AS2 ENSG00000250705 SIM1 IGLV1-44 AC026414.1 FMO5 ENSG00000279128
ZC3H18 STAT2 MTCO3P28 PHKA2 AGFG1 HNRNPA3P16 CT47C1 ERG GZMB MSH3 RNASE11 ENSG00000259160 CD27-AS1 JAG1 C8G HNF1A-AS1 DDIT4 LAIR2 ATOX1 MTCO3P39 RPL9P12 RNASEL DACT1 ENSG00000271466 MCM9
ARHGAP35 LINC01875 ENSG00000241362 HMGB3P21 PCDH9 YES1 AC116003.3 ENSG00000278526 ENSG00000228953 VN1R37P RTP5 ENSG00000213126 IGFL2 FLRT3 MICALL1 FBXO34 CEP126 LRRC8C ENSG00000270712 IGKV3-20 DOK4 AC114737.2 ENTREP1 AC138058.1 ZCCHC2
ENSG00000258805 ADGRG4 CIRSR ENSG00000234426 RPS7P4 SNORD114-9 ARHGAP15 ENSG00000243995 AC007333.1 LINC02466 MTATP6P24 LOC100288590 SNORA66 ENSG00000255983 ENSG00000202249 AC074050.4 MIR625 AC015522.1 ENSG00000248238 ENSG00000228543 SNORD109A MARCHF1 ENSG00000186448 AC073525.1 MIR34B
RN7SL76P ENSG00000230039 CLASRP OR7E106P ENSG00000234617 RNU6-1244P TRGV2 LCP1 MTARC2 CCDC47 ENSG00000231120 MIR4535 TUBB8P5 DYNC1I1 MSLNL ATF4 RNU7-190P ENSG00000227240 NPEPPS AC011330.2 AC138646.1 SAMD3 AC020551.1 ENSG00000133808 AC116337.3
TRIM15 PEAK3 NBEA SMARCA2 MT-ND5 SH3BGRL RPL13AP20 ENSG00000248924 EIF4E2 ENSG00000267620 ENSG00000229101 SLC36A1 CDAN1 CCNI RNU6-1013P YEATS2 ITIH3 CBX3 TRAV13-2 ENSG00000254105 SRSF7 DRAP1 ENSG00000253845 RNA5SP333 PISD
PGLYRP3 ENSG00000139323 VRK2 AC003986.1 ENSG00000244422 PCDHGA3 ENSG00000228067 MIR887 SOCS5P4 ENSG00000276609 AC012572.1 H3P11 IFNG RPS2P29 RNU6-1016P RTRAF EOLA2 ENSG00000234274 MCHR2 ENSG00000255486 RNU6-693P IGHD1-20 ADAMTS6 TACR3-AS1 ENSG00000231153
FAM242D TPD52 ENSG00000232161 GLYATL1 ZNF35 AFP ZNF729 DDX17 GMCL1 ROR1-AS1 LOC154449 TOMM20P2 AC010634.1 PITX1-AS1 LINC00452 TNFSF15 CD300A RN7SL342P RHEX UAP1 COL21A1 PRKAG2 PROS1 ENSG00000279620 TMEM184C
ENSG00000253318 ATF6 FRMD6 RNU6-833P SDC1 CFAP46 RN7SKP187 ENSG00000251273 LCE2A ENSG00000213148 RRP1B RTN4IP1 TECTA ENSG00000237653 SNRPF DHX32 TP53BP1 OR2B4P ENSG00000276210 ATCAY LINC02540 PTOV1 ENSG00000237529 LINC02550 TMEM116
SEC11C ENSG00000231728 ZNF684 SYDE1 ENSG00000225681 ENSG00000224452 SERTAD4 RNA5SP54 KIF1C ELK4 RCN2 HNRNPCP3 COL6A5 SEC22C ENSG00000213234 TP53BP2 RASAL2 MIR186 SOX5 ENSG00000283659 ENSG00000237663 AC009137.2 ENSG00000244649 AJ006995.1 EPCIP
TBPL1 NTM CPA6 HMGN1P31 AC090241.3 LOC124902573 MYO9A LOC105370047 MIR2052 RPL31P63 AC092364.1 NORAD ZNF709 CNOT7 DUX4L37 ERO1A COG8 KIF22 ANKRD44 AURKBP1 CNTN1 SPOCK1 ENSG00000237236 APBA3 ENSG00000236124
XPOTP1 SNORD115-18 BNIP3P14 SIL1 ENSG00000267742 ATP6V1B2 ENSG00000234259 RBKS MTCO3P12 LOC101927908 VCAM1 KRT18P27 ADAMTS7P3 GABBR2 LOC100421527 WDR72 ANKRD49 RN7SL733P LRP1B AC079414.1 CCDC154 RNU2-41P ENSG00000233124 AC026495.1 AC000372.1
ELK3 KIF27 FAM234A ENSG00000212163 AL683887.1 ATP1B1 ENSG00000243016 AGFG2 PLXDC1 RNA5SP190 ENSG00000271486 ENSG00000229658 MFSD12 PRKAR2B IDH3G FEZ2 TNPO3P1 OPHN1 SLC66A2 MIR8066 ENSG00000237643 AC115622.1 AC087362.2 SLC2A2 OR13D3P
ENSG00000236818 AP003351.1 ENSG00000278953 SLC22A5 RNU6-491P ENSG00000249924 LOC124903420 ZNF48 GLRA1 RPL7AP66 COMMD9 ARHGAP4 DSTNP2 RNU6-1305P SLC24A5 RREB1 CUTALP ENY2 KLK8 RN7SKP116 ENSG00000187870 FABP7 NOL11 AL133279.3 ENSG00000275811
NLRP5 ADH5P3 ANXA13 ENSG00000249410 NXF1 KCNMB2 BLOC1S6 ENSG00000258244 RPL12P10 SMIM35 LINC02735 SCNN1A LINC00222 ZNF722 ENSG00000254465 USF2 ENSG00000215586 CATSPERQ SLTM ENSG00000253665 HAUS1 ENSG00000270790 ENSG00000257327 GPRASP3 RPS13P4
ITGBL1 ROBO1 PLCG1 SYT1 SSC4D ENSG00000232185 MFAP2 AC018557.1 GPS1 DNAJB6P6 ENSG00000214297 AC027277.2 ARHGEF1 IGHD5-24 DNAAF11P1 HMGN1P9 AC008280.3 ZG16B PDPR RDM1 ENSG00000240761 ATP10B PLBD1-AS2 AC132825.2 LINC00467
MYO18A ENSG00000283501 QRFPR CRPPA-AS1 HNRNPKP4 ENSG00000253320 SGK3 PPFIBP2 ENSG00000262141 ASCL5 AC010245.2 DENND2B MTCO2P33 SASH1 ENSG00000267561 BRCA2 RCVRN ZNF266 DDX25 ENSG00000232675 ASS1P12 RBMXL2 LAMC2 TCP11L2 ENSG00000226284
C4orf50 MIR7156 ENSG00000223653 SSMEM1 MCFD2 AC074237.1 SAP18 TMTC1 YTHDF1P1 ZNF208 ENSG00000232887 AP2A1 TNNI2 ADD2 TMEM123-DT AC011901.1 KIF16B AC133065.1 PPP1R42 DPRXP3 POTEH DAPK2 AL807761.3 ENSG00000213877 AL353732.1
ACKR2 MIR581 ENSG00000253232 RIBC1 PCGF3 LINC01249 HDGF ERVFRD-1 ENSG00000230061 GGCX ENSG00000262855 GDE1 ENSG00000236583 ENSG00000228238 GJB6 LOC100422639 AC010451.2 RWDD2B NECTIN2P1 HNRNPM ENSG00000254712 CHST5 ZNF254 SEC61A2 ENSG00000234575
DPF2 TRBV6-8 GAMTP2 HSPA8P8 POMT1 MEIOSIN ENSG00000248955 AL359851.1 CER1 PTBP3 FCRL3-AS1 ENSG00000234350 ENSG00000248996 ENSG00000256361 VRK1 BDH1 RPL18AP8 AP006748.1 ENSG00000229385 ENSG00000251539 HEATR5B PLSCR3 LINC00841 MIR4290 AL359397.1
PRAC1 ISX AC021016.2 AL023806.1 IDO2 RN7SL344P FARP1 TFB2MP1 BRI3BPP1 RNU7-26P GINS1 ENSG00000229118 TTC23L-AS1 AC092746.1 RNU6-1066P BAZ1A C6orf52 RPL27AP2 PNLIPRP1 ENSG00000227660 AC087481.3 WDR90 KANK1-AS1 RNU1-150P AICDA
AC090229.1 ADAMTSL4 ENSG00000261299 OR2G3 INSIG2 SGMS2 ENSG00000214035 ENSG00000227330 AC002347.2 ENSG00000144455 DNAJC16 IL4R POFUT1 ENSG00000274748 ENSG00000280320 LOC124900447 CYLD-AS2 NUP188 GNAQ CHI3L2 IGHVIII-67-4 ESRRG ENSG00000279139 MYO3B NHEJ1
ENSG00000255396 TTC17 ELAVL4 ENSG00000274775 ENSG00000282922 CASP4LP ENSG00000274832 MFSD1 ANAPC5 RN7SL370P LOC124900363 DMKN PLAGL1 ABCA11P ENSG00000261774 ENSG00000253335 PI16 OR5M10 WDR53 BLMH SLFN13 AC087386.1 OR2Y1 ENSG00000271400 TRBV12-3
MIR4538 TRAJ6 MAMDC2-AS1 ENSG00000223429 LOC100128906 LOC392555 ENSG00000280571 ZNF56P USP7P1 VN1R71P ENSG00000249301 CLEC4OP RNA5SP390 ENSG00000279388 ENSG00000259467 KANSL1 AC025437.5 ENSG00000254064 IGLVIV-53 AP005262.2 SLC29A4P2 VDAC2P4 ENSG00000225807 MTHFR DMGDH
GPRC5C ENSG00000254749 GTF2H1 LOC105369167 AC005609.5 SNORD13D ENSG00000225585 CLCA2 ENSG00000234445 OR4A13P AC084824.4 LOC100419458 NELL1 SEC14L5 SIGLEC6 IARS2P1 THSD7B RPL27P10 RAB7B AURKB SCN11A ENSG00000225625 ZNF638 ENSG00000248796 STYX
RPL31P54 ENSG00000275110 CDS1 ENSG00000231513 FOXS1 IL18 HDHD5 UTP25 RGS8 ABCC4 ENSG00000221753 SCAMP3 HLA-K RN7SKP225 LOC100420990 GABARAPL2 TEAD4 GPR132 WNK2 LUC7L LOC647132 CALCB GAS7 LINC01531 MVK
ENSG00000249085 TMEM176B FHL1 ENSG00000228305 SNORD115-22 ENSG00000255174 ENSG00000268997 ZNF180 RPL22P3 PHC1 MIR645 KLRB1 PFDN5 RPL13AP25 ENSG00000281369 ENSG00000235847 LDLRAD3 AAK1 ENSG00000258538 RASSF1 ENSG00000268995 LINC00943 LINC01844 ENSG00000218868 MAP3K20
PAWR CDKN1A ACSBG2 RNF168 DSG1-AS1 ATP13A4 ZRANB1 STAR ENSG00000224352 ARAP3 MTOR AL583859.1 MED4 RNU6-1174P ENSG00000213540 ENSG00000249206 ENSG00000267241 LINC01495 PES1P1 ENSG00000226553 MIR1266 RIMOC1 NECTIN4 HSF1 LINC00200
IGHV3-19 RPS24P12 ENSG00000213205 PSD4 SLC25A39P2 ANKRD62 ENSG00000283023 ENSG00000233656 HTRA1 ENSG00000245904 IFT74-AS1 AC099063.1 ENSG00000260861 NF1 SYNJ2 SDR42E1 LINC00500 CRISP2 AL157387.1 MTHFS DNAI4 TRBV23-1 ENSG00000257897 RNU5E-10P ENSG00000259619
C3 ENSG00000224936 ENSG00000229785 ARPC5L CIMIP6 ZFC3H1 LOC100288001 MAP7-AS1 AC004080.4 RNU6-629P TFAM LINC01829 RPL10AP2 AC246787.2 ENSG00000249515 MUTYH DYRK4 ZNF541 ENSG00000262953 AC110792.3 RNU6-1090P ENSG00000249494 PTHLH LGI1 PTTG1
ENSG00000213236 PSMA3 KRT81 CDH9 MMP1 RPL6P28 ENSG00000225209 LOC124906551 AGL LINC01193 AC091917.2 FIP1L1 YRDCP2 NAA15 AC021134.1 ENSG00000242097 ENSG00000216657 TMPRSS11F LINC00515 CDH18-AS1 COL22A1 TSPAN31 ARHGAP8 DDX39B G2E3P1
ENSG00000276189 THEM5 MIR4632 MIR3167 ENSG00000236085 IST1 PTS AL390728.5 EP400 ENSG00000227653 AL513523.3 ENSG00000250500 CASC16 FOXO3 PIMREG HNRNPA3P10 ZNF696 TAC1 ENSG00000249539 MAP7D1 RPL31P39 UNC5CL IL17B LOC101928782 ENSG00000249898
AC015631.1 AC074212.1 SIGLEC7 JRKL KLHL34 POMT2 MPC1L ENSG00000225690 MIR4458HG ENSG00000262470 ENSG00000226040 SLC38A3 LOC101930028 GLIDR ITGB3BP AC138761.4 LOC100422548 ENSG00000237747 ENSG00000279875 ENSG00000198454 LOC124906382 KCNMB4 ENSG00000233491 UPK1A SNX27
MCTP1 ENSG00000268438 INTU RPS4XP18 CBLL1 AC005304.2 NDUFV2 IGHV3-64 ENSG00000243781 ENSG00000232633 ENSG00000260282 LOC105379327 IL26 ENSG00000278193 AC016405.2 SERPINB7 HOXA11-AS ENSG00000275312 SIGLEC9 TUBBP1 ENSG00000280778 KLHL17 CLU SHANK2 SLC18A2
ENSG00000156273 AC091096.1 RNU6-415P IL20RB RNU6-160P RNU6-642P RN7SKP82 SRRM1 LOC101927269 AC132938.1 SGCG ENSG00000151067 MT-RNR1 ENSG00000277831 RNU7-110P ALOX12 PIDD1 ENSG00000215873 SLC25A2 ENSG00000250848 ENSG00000230764 AL356481.2 COL14A1 RFWD3 LINC02145
PRKAG3 DRC5 HAVCR1 VPS33A FLAD1 ENSG00000241114 SLC38A11 MIR1208 CDC27 KBTBD11 ENSG00000233581 NRG1-IT1 ENSG00000225522 SCN2A CLEC4D LINC00343 ROBO2P1 TMOD2 RNU6-275P ENSG00000250618 PTPN4 ENSG00000259585 IGKV1D-16 NEO1 NCOA7
MBNL3 AL163953.1 ERCC2 GRB10 RNU6-514P MSN SNORD116-1 STEAP2-AS1 ENSG00000236343 RN7SL351P PEX5L ENSG00000230630 EXOC3 STRBP TRGJ1 CTAGE3P KLHDC1 EXOC4 CMC2 PHETA1 ENSG00000237806 LINC01811 C7orf25 NCAPH TRBV7-5
ENSG00000259592 STMN1 ZC3H15 LINC01606 SLC25A6P3 LOC107986178 AC245519.1 SCAPER ATRX CARTPT PRSS51 CNTNAP2 KRTDAP RNU11-4P METTL21AP1 PEA15-AS1 KCNH5 PRLR TMEM132E LINC02199 ENSG00000241991 ENSG00000266486 ADAM2 ENSG00000230481 HERC4
ASPM FABP6 SH3BP2 ENSG00000262708 VWF ZNF235 TEPSIN KARS1P2 ENSG00000266904 NUTF2P6 IRF4 KCNK1 ENSG00000229668 LOC105375875 MTDHP2 ENSG00000228624 ENSG00000279628 ENSG00000274086 ENAHP1 LINC02240 GDF15 CIBAR1 ENSG00000257668 CRTAC1 IGHVII-62-1
KIAA2013P1 GPS2P1 ENSG00000227288 ENSG00000234927 CNIH4 KIF18A ZNF84 RN7SKP188 ENSG00000223455 CCL3 ENSG00000259832 LOC100130881 ARHGEF4 GTSE1 OR5BA1P ENSG00000260908 KLHL24 SLC50A1 ZNF195 LINC01205 B3GNTL1P1 ENSG00000267658 ENSG00000279478 ENSG00000283584 ENSG00000235323
NCOR1P3 NCOA6 RNU6-1007P PDSS2 DOCK2 OSBP CRB1 ENSG00000256769 NPIPB4 GRAMD4 ARSL ENSG00000237234 ETNK1 NRXN3 AC073429.2 KCTD13 ZC3H12C AL592435.2 OR13E1P STXBP1 SCYL1 APBB2 RNU6-1069P SMAP2 LINC01307
SIRAL1 DDC LINC01817 PLK1 AC068672.1 ENSG00000248336 LOC283038 USP39 TMEM120B RPSAP45 RNF185 LINC01738 RNA5SP283 AP000722.1 SEMA6A-AS1 PHF20 AC006058.3 ENSG00000283571 KLK2 ENSG00000259171 ENSG00000262067 LOC389602 PLPP3 RNF19A ENSG00000264958
ENSG00000232908 FILIP1L PHF14 SLC25A13 RARRES2P5 AGO2 ENSG00000228181 AC068993.2 LINC01989 RUNX1T1 CD3G RAPGEF3 B4GALT6 SAT1 ATP5PD TRPC6P5 ENSG00000186047 ENSG00000267716 AL157413.1 ENSG00000243828 MOK TDRD9 CYP51A1 RNA5SP417 AC008992.1
SECISBP2 ENSG00000258830 ENSG00000266844 RTTN GTF2IP22 HOXA3 AC245427.1 RNF212-DT C1GALT1 SP100 DAOA GLB1L3 LINC02142 HSDL1 CEBPZ HACE1 SH3GL1P1 ENSG00000259905 TEX2 GTF2I-AS1 ENSG00000280348 AMD1 GDAP1 LOC124904441 RSBN1
ENSG00000226211 CLNK RNA5SP224 ST3GAL6 RANBP3 OR2M2 KRT18P49 NPAP1P4 ENSG00000279347 MLLT6 ABR MIR5583-1 SEMA3D TMEM200A CRTC1 ODF1 ZNF185 PPP1R16A RPS11P4 LINC02506 XRN2 NEU2 PGAM1P13 CTHRC1 PDP1
AC016949.1 HOMER3 DGKI AC034245.1 AC007878.1 ENSG00000196301 TUBA3D AC008601.1 IQCA1-AS1 ENSG00000272661 RBMS3 ENSG00000226933 LLPH-DT AL139383.1 NETO2 RPL23P5 GLI3 VAMP7 AL359694.2 TMEM68 MIR34C ZNF603P ENSG00000230409 ENSG00000229207 RAD23BP3
ENSG00000224946 ENSG00000270976 LOC105376713 TLE4 ARMC8 ENSG00000252337 MIR595 ENSG00000273244 PRPSAP2 ENSG00000275945 ENSG00000250914 MANSC1 LOC100420008 BMAL1 BET1 AK6P1 ENSG00000254633 SRPK2P1 MIR5586 LOC124900421 RRS1-DT CERS1 MAP2K2 CACNA1F LINC01854
SMAD4 ENSG00000226977 ENSG00000216439 AC243585.2 AC025575.1 H3Y1 ZDHHC16 KNL1 IFFO1 AC008443.4 PTCHD3 FLCN MED8 PAAF1 TPH2 ENSG00000249098 RPS6P11 PCDH10 ERBB2 AC100786.2 AQP6 OSBPL5 TBCK RNY4P29 ENSG00000213411
OR51B8P ZCCHC8 NR2F1 AC026691.1 DCP2 LOC105379196 ENSG00000279149 KCNK16 LOC100421808 IGHVII-22-1 NOX5 SLC7A6 GACAT1 CASKIN1 GREB1L-AS1 NCBP3 ZFAND1 ZNF668 AK9 RGSL1 OOSP2 SERTAD3 FZD10 CORO7 NLRP12
RN7SL397P RPL23AP72 MIR130AHG TBC1D22A DENND4C RN7SL659P ENSG00000282879 RPL6P17 ENSG00000231378 NAV3 DUTP3 ENSG00000215179 DLAT MIR140 SHOC1 RPS4XP19 ENSG00000254537 MRM2 RNU1-125P ENSG00000228184 AC084035.1 ENSG00000254941 OR13C6P IGHVIII-47-1 ENSG00000250061
CRYM ENSG00000236646 FBXW11 ENSG00000261719 AC092139.1 MAEA CASP2 TMEM165 ADTRP GLYATL2 ENSG00000225665 KCNV1 PLSCR4P1 MIRLET7D SMYD5 CCDC59 FHIP1B FGF14 ENSG00000203413 GATD1 RN7SKP152 RNU4-51P HSH2D ENSG00000244561 RBM46
CLRN1 ENSG00000227110 ENSG00000225673 BNC2 OFD1P17 CELSR3 EPX TMEM231 HSD17B1 RPH3AL-AS1 UBE2D2 COX7C AL450468.2 H3C5P TAF2 PRPS1L1 CCDC92 LOC100271832 PTCH1 AC010201.1 KHNYN LINC00667 MTND4LP32 MTND2P6 OSBPL9
ENSG00000267150 RXRG PLAC1 MGLL LINC01450 KCNAB3 RNU6-220P SPINT3 ENSG00000234121 LOC100422267 ENSG00000272297 ENSG00000235042 ELOVL2-AS1 MIR762HG CD40 NPTX2 TAS2R16 AL357054.3 AL161793.1 DLG1 SPAG17 ZNF594 LCE1E LRRN4 ANKRD52
ENSG00000274549 ENSG00000257179 ENSG00000236683 RPS15AP37 MFRP KMT5B PCNT CD46 LOC286083 LINC01339 KIR2DL4 AL121759.1 RPL7P17 LINC00426 ENSG00000220347 RPL3P8 PTPRN2 GSDME RPL8P3 CCM2L NUB1 LOC105377043 MED24 LOC339298 ENSG00000224689
IGHVII-33-1 ENSG00000259897 ENSG00000234315 TNFSF9 IFI16 ZNF443 LINC02236 MTND3P19 RNU6-645P CMTM5 TNRC18 ZSCAN12 ACTBP1 VENTXP1 ENSG00000217769 ERI3-IT1 ABTB3 RNA5SP419 CPAP ENSG00000228158 ENSG00000231626 ENSG00000158747 ENSG00000238041 NDUFAF6 MATN1-AS1
GREM2 AL355607.1 LGSN CTTNBP2NL CDH7 PRRG3 ENSG00000231588 AC106874.1 FCHO2 UNC93A MAPK8IP2 ANG AC040914.1 AC117386.2 ENSG00000283518 DGUOK NLRP3 CROCCP3 AC016717.2 FGD6 GLULP4 ENSG00000229204 ARHGAP32 XAGE-4 AL589923.1
AC026741.1 LOC124901526 CCDC33-AS1 COLEC10 AGTR1 ENSG00000266899 KIF15 ITGA9-AS1 ARMC12 HBP1 PSMB3P2 PCLO AC009336.2 AC009248.2 SLC9A2 ENSG00000230821 AP001007.3 RN7SKP140 RNU6-45P AL080251.1 AC008663.3 ENSG00000214380 EOGT FAM227A KIAA1671-AS1
ARID4B C2orf80 ENSG00000225415 ITGB2 LOC124901619 DNAJC24 FGD3 EDC4 ENSG00000260803 ESAM MYO10 ENSG00000228217 ATXN1L CCDC187 FAM177B ARL14EP-DT ENSG00000225507 CTNNA2 VWC2L AC125807.2 MFHAS1 LINC01605 ENSG00000267333 ENSG00000279730 ATP2A1
LINC00911 TRIM31 ENSG00000255730 GNA14 LINC00536 VTRNA2-1 B3GAT1 WWC1 G3BP2 BOD1L1 MIR572 ERI2 AC026462.4 SLC1A3 DAP3 NDUFB11 KRT18P38 DEAF1 NDUFA5P3 COTL1 ENSG00000279666 PCBP3 MIR103A2 MALRD1 CCDC102B
WDFY3-AS1 LOC102467226 ITGA4 RN7SKP76 ENSG00000237929 AC090617.1 HTR3D DDX52 ENSG00000268080 MIR759 RNU6-44P ENSG00000241621 ENSG00000232727 AC092611.3 LOC100422300 IGHV3-38 LOX PRELID3BP4 LINC02909 METTL3 ENSG00000233044 LINC01482 PPP2R3A LIPT2-AS1 PTPRR
ENSG00000275029 ENSG00000270132 FAM237B ENSG00000270344 ENSG00000241965 U2SURP-AS1 XPNPEP3 AC079209.2 PLCXD1 RNU6-442P SLC44A3 ENSG00000176183 ENSG00000272446 DYNC1I2 RNU6-805P MT-TI AC104012.1 CLDN8 IDE ENSG00000251261 TSGA10 KMT2B IGSF21 AC003991.1 TRIM47
PAQR3 LMBR1L NT5DC4 AC099487.1 ENSG00000241318 PET117 USP37 ABCC8 AC132217.1 AL360267.1 ASIC2 ACTC1 INTS10 TBC1D16 CLIP2 SCEL PIK3R5 MIR181B2 IGLC5 MYCBP2 LRIG3-DT FRS3 NBPF1 FAIM AC010261.1
NCR2 JAK2 AC010632.1 ENSG00000246250 PPM1A GPATCH4 ENSG00000235214 ENSG00000230690 DPH1 HERPUD2 MYO9B GTF3C2-AS1 XPO5 ENSG00000282865 KCND2 GPRIN3 RC3H1-DT ENPP7 ENSG00000213703 SLC4A1APP2 TRIM49D1 DGLUCY RPL13P12 PRDX4 GTF2I
AC068898.1 GGT6 SRP72P2 ENSG00000250049 AHCYP2 ZNF320 RNA5SP411 CCDC179 AC004691.1 PCDHA5 RN7SL445P CCDC61 CMTM8 ZSCAN5A LINC03103 CABCOCO1 KRI1 DNAJA3 ASAH1 AGGF1P9 AC003986.2 POLDIP3 DEFA7P ENSG00000274299 PIGB

Factor: LMNA (lamin A/C)
